GO term: multicellular organismal-level homeostasis
Species: Danio rerio
Database: Gene Ontology annotations
Description: Any process involved in the maintenance of an internal steady state at the level of the multicellular organism.
Identifier: GO:0048871
Parent terms: is a multicellular organismal process; is a homeostatic process
Child terms with annotated genes: temperature homeostasis (4); tissue homeostasis (73); homeostasis of number of cells (112); anatomical structure homeostasis (75); energy homeostasis (19); multicellular organismal-level chemical homeostasis (6); sleep homeostasis (2)
Aspect: biological process
Evidence codes: IEA electronic annotation; IMP mutant phenotype

Genes annotated directly (2):
- poc1a (POC1 centriolar protein A): involved in, IEA
- tjp3 (tight junction protein 3): acts upstream of or within, IMP PMID:18275946

Further genes annotated to more specific terms (208):
clasp2, nrf1, rp1l1a, myb, rbpms, mms22l, ufm1, park7, galnt3, rpgrip1, kmt2a, dock4a, hsf4, tnfsf13, hscb, ampd2b, kdm6bb, abcb10, tmem216, ift122, adnpb, tal1, uhrf1, st6galnac1.1, tet2,
dlg1a, mc4r, tsku, foxi3a, sec23b, gpr183a, ncoa4, ctnna1, ampd2a, cryabb, tp53, poc1b, hbba1, zrsr2, rpl35, rp1l1b, numbl, slc40a1, ift38, ubap2b, epob, slc7a10b, rasa3, sec24c, vap,
nemp1, alas2, ift88, gdf6a, pafah1b1b, pparda, elavl1a, hbae5, ddx41, ucp2, ptpn9a, bdh2, syne2a, mllt10, dram2a, ube2ib, ufl1, vps18, hmgcs1, epb41b, klf6a, cracd, hif1al, lef1, arhgef7b,
stra6l, nr4a3, phf8, spi1b, smarca1, atp5if1b, pikfyve, crcp, piezo1, dot1l, cdc73, rpgra, hdac9b, mims2, sema3fb, slc48a1b, lca5, ftcd, stat5a, slc25a38b, grhl3, akap10, adnpa, rp2, aldh7a1,
chd8, trim33, metrnla, abcc6a, ints1, klf1, pprc1, cpt1b, mcoln1a, melk, dok2, ttk, klf3, epoa, septin2, pomt2, egln1a, hamp, lmo2, ubap2l, ift57, flvcr1, egln1b, oma1, ubap2a,
sulf2a, mrap2a, shha, rpl27, cdin1, mre11a, foxf2b, rps15a, dctn2, col4a1, pdcd2, eys, ift172, ace2, cntnap5a, ift74, prdm15, slc25a38a, tjp2a, dram2b, spata7, celsr1a, usp45, sae1, epas1a,
sptb, cdan1, nr2e3, pth4, arhgef12a, tulp3, fzd4, ush2a, gbp4, mfsd2aa, tfec, cep290, mcoln1b, si:ch1073-75o15.3, vwa2, ash2l, nxnl1, cul4a, pm20d1.1, sfxn4, siva1, arhgef12b, bbs2, prrc1, gata2a,
atp5if1a, ism1, adnp2a, fgfr1a, fras1, metrnlb, gdf15, hbba2, sart3, hemgn, cfap20, pm20d1.2, flrt2, ago2, prdm12b, si:dkey-93h22.8, csnk2b, actr2b, glrx3, cicb, kif3a, cftr, emc3, ezh2, kif2c,
mrap2b, smim1, chd7, ppargc1b, cybrd1, clpxa, napbb, bbs12
